embryonic hindlimb morphogenesis
Sus scrofa, Gene Ontology annotations

The process, occurring in the embryo, by which the anatomical structures of the hindlimbs are generated and organized. The hindlimbs are the posterior limbs of an animal.

Identifier: GO:0035116
Parent terms: is a embryonic limb morphogenesis; is a hindlimb morphogenesis
Aspect: biological process
Evidence codes: IEA electronic annotation

Genes annotated directly: involved in, IEA (4):
- OSR1 (odd-skipped related transcription factor 1)
- TBX4 (T-box transcription factor 4)
- TWIST1 (twist family bHLH transcription factor 1)
- WNT7A (Wnt family member 7A)
